Organism: Homo sapiens
Source: miEAA, GO Annotations indirect mature

microRNAs (206):
hsa-miR-6802-3p, hsa-miR-412-3p, hsa-miR-6792-3p, hsa-miR-548ab, hsa-miR-6079, hsa-miR-320a-3p, hsa-miR-429, hsa-miR-4726-5p, hsa-miR-6738-5p, hsa-miR-4747-5p, hsa-miR-548j-5p, hsa-miR-615-5p, hsa-miR-4644, hsa-miR-127-5p, hsa-miR-6791-5p, hsa-miR-548ak, hsa-let-7f-5p, hsa-miR-5587-3p, hsa-miR-526b-3p, hsa-miR-4429, hsa-miR-1224-3p, hsa-miR-4300, hsa-miR-6739-5p, hsa-miR-324-5p, hsa-miR-8485,
hsa-miR-5008-5p, hsa-miR-6132, hsa-miR-339-3p, hsa-miR-3667-3p, hsa-miR-7847-3p, hsa-miR-146b-3p, hsa-miR-548as-5p, hsa-miR-548y, hsa-miR-451a, hsa-miR-5591-5p, hsa-miR-5194, hsa-miR-519d-3p, hsa-miR-200b-3p, hsa-miR-3622a-3p, hsa-miR-363-5p, hsa-miR-625-5p, hsa-miR-4662a-5p, hsa-miR-615-3p, hsa-miR-6743-5p, hsa-miR-5681a, hsa-miR-877-5p, hsa-miR-128-3p, hsa-miR-106b-5p, hsa-let-7c-5p, hsa-miR-377-3p,
hsa-miR-6836-5p, hsa-miR-484, hsa-miR-320d, hsa-miR-4485-5p, hsa-miR-320b, hsa-let-7e-5p, hsa-miR-4292, hsa-miR-29a-3p, hsa-miR-4458, hsa-miR-6749-3p, hsa-let-7b-5p, hsa-miR-6722-3p, hsa-miR-1909-3p, hsa-miR-29b-3p, hsa-miR-4278, hsa-miR-6769a-5p, hsa-miR-1207-5p, hsa-miR-6088, hsa-miR-4467, hsa-miR-216a-3p, hsa-miR-1915-5p, hsa-miR-3927-3p, hsa-miR-4704-3p, hsa-miR-4533, hsa-miR-200c-3p,
hsa-miR-185-5p, hsa-miR-1234-3p, hsa-miR-548h-5p, hsa-miR-335-5p, hsa-miR-6824-5p, hsa-miR-184, hsa-miR-6832-5p, hsa-miR-100-5p, hsa-miR-519a-3p, hsa-miR-7107-5p, hsa-miR-3689d, hsa-miR-4451, hsa-miR-6891-5p, hsa-miR-3192-5p, hsa-miR-6859-5p, hsa-miR-20a-5p, hsa-miR-548au-5p, hsa-let-7g-5p, hsa-miR-106a-5p, hsa-miR-6862-3p, hsa-miR-5000-3p, hsa-miR-548ar-5p, hsa-miR-6745, hsa-miR-21-5p, hsa-miR-4436a,
hsa-miR-5003-3p, hsa-miR-519c-3p, hsa-miR-5192, hsa-miR-519b-3p, hsa-miR-4691-5p, hsa-miR-548am-5p, hsa-let-7a-5p, hsa-miR-1914-3p, hsa-miR-3620-3p, hsa-miR-6730-3p, hsa-miR-6748-5p, hsa-miR-6733-5p, hsa-miR-6758-5p, hsa-miR-888-3p, hsa-miR-559, hsa-miR-4428, hsa-miR-548ap-5p, hsa-miR-4270, hsa-miR-6090, hsa-miR-17-5p, hsa-miR-6769b-5p, hsa-miR-548ay-5p, hsa-miR-6768-5p, hsa-miR-3914, hsa-miR-320c,
hsa-miR-6790-3p, hsa-miR-3200-3p, hsa-miR-3179, hsa-miR-3125, hsa-miR-6726-5p, hsa-miR-6827-5p, hsa-miR-6813-5p, hsa-miR-6794-5p, hsa-miR-4500, hsa-miR-6856-5p, hsa-miR-6789-5p, hsa-miR-4716-3p, hsa-miR-19b-3p, hsa-miR-552-3p, hsa-miR-548w, hsa-miR-548i, hsa-miR-488-3p, hsa-miR-150-5p, hsa-miR-6820-5p, hsa-miR-4441, hsa-miR-2277-3p, hsa-miR-4707-5p, hsa-miR-3681-3p, hsa-miR-4779, hsa-miR-3122,
hsa-miR-3173-3p, hsa-let-7d-5p, hsa-miR-548aq-5p, hsa-let-7i-5p, hsa-miR-4763-3p, hsa-miR-98-5p, hsa-miR-3916, hsa-miR-8065, hsa-miR-3153, hsa-miR-548ad-5p, hsa-miR-6784-3p, hsa-miR-6880-5p, hsa-miR-125b-5p, hsa-miR-6754-5p, hsa-miR-20b-5p, hsa-miR-6721-5p, hsa-miR-6821-3p, hsa-miR-6085, hsa-miR-548ae-5p, hsa-miR-663b, hsa-miR-6831-5p, hsa-miR-504-5p, hsa-miR-548a-5p, hsa-miR-6895-5p, hsa-miR-4306,
hsa-miR-26b-5p, hsa-miR-3162-3p, hsa-miR-3202, hsa-miR-4695-5p, hsa-miR-9-3p, hsa-miR-4521, hsa-miR-143-3p, hsa-miR-6777-3p, hsa-miR-93-5p, hsa-miR-548d-5p, hsa-miR-6730-5p, hsa-miR-4787-5p, hsa-miR-4770, hsa-miR-920, hsa-miR-124-3p, hsa-miR-548c-5p, hsa-miR-6851-5p, hsa-miR-8084, hsa-miR-486-3p, hsa-miR-6770-3p, hsa-miR-4640-5p, hsa-miR-4462, hsa-miR-6881-5p, hsa-miR-6763-3p, hsa-miR-6078,
hsa-miR-5196-5p, hsa-miR-4728-3p, hsa-miR-548b-5p, hsa-miR-548o-5p, hsa-miR-548bb-5p, hsa-miR-4688

microRNA set: embryonic placenta development (GO:0001892)
